microRNA set: C9orf147
Species: Homo sapiens
Database: miEAA, NPInter mature

microRNAs (9):
hsa-miR-4676-3p hsa-miR-29a-5p hsa-miR-34c-5p hsa-miR-1224-3p hsa-miR-452-3p hsa-miR-892c-3p hsa-miR-182-3p hsa-miR-29b-2-5p hsa-miR-129-5p
